Organism: Mus musculus
Source: miEAA, miRPathDB GO Biological process mature

microRNAs (6):
- mmu-miR-151-3p
- mmu-miR-1960
- mmu-miR-206-3p
- mmu-miR-378a-3p
- mmu-miR-378b
- mmu-miR-463-3p

microRNA set: regulation of protein secretion
